HOXB1 (homeobox B1)
Homo sapiens, ChEA3 tissue library, lung

Content: genes co-expressed with the factor in samples of this tissue

Co-expressed genes (300):
RP4-592A1.4, CDHR3, CFAP65, DNAAF1, FOXJ1, TEKT2, HSPD1P21, CFAP91, RSPH1, MARCHF10, CFAP43, ERICH3, DEFB106A, NEK5, CCDC17, TTC21A, SAXO2, DRC3, CFAP73, DLEC1, GSTA7P, AGGF1P6, PRPF19P1, STMND1, RABL2A,
NWD1, TPPP3, CFAP157, CFAP57, IL6RP1, GAS2L2, C11orf16, CFAP70, CFAP52, PRR29, RP11-467J12.4, SPAG8, CAPS, MAPK15, TMEM231, ODAD2, RP11-68E19.1, LRRC46, CCDC40, MS4A8, DRC1, TTLL9, C2orf69P2, CLXN, RSPH10B,
IFNWP18, LRRC71, VWA3A, TEKT1, UBXN10, TSPAN19, FAM216B, FHAD1, CFAP44, AK7, TMEM232, MAP3K19, CIMIP2B, CCDC78, CDHR4, CIMIP1, SPEF2, SPATA18, ZBBX, CIMAP3, KNDC1, EXOGP1, SNTN, SERPINI2, CIBAR2,
ODAD1, DNAH9, PLEKHS1, DNAI1, CFAP58, GPR162, DRC9, DYNLT5, DNAI2, ZNF648, IFT172, DRC5, SPAG17, CROCC2, ZNF440, LDLRAD1, CFAP61, CFAP100, RP11-386I14.2, RPL7AP69, ECT2L, TUBA3GP, CWH43, SAXO4, CR392000.1,
CFAP45, RSPH4A, CFAP90, DNAH10, CCDC146, FYB2, VWA3B, EFHC1, TIPE1, CIMAP1B, DNAAF3, ADGB, CFAP53, MDH1B, LRRC10B, CFAP263, DNAH6, CFAP46, FABP5P14, ZNF273, FANK1, DCDC2B, SETP15, TOGARAM2, RFX3,
LRRC23, HYDIN, SPAG6, CFAP276, CFAP126, CFAP206, RIBC1, TSNAXIP1, CCDC191, CROCC, RP11-129G17.2, OTOP1, FAM227A, GIPR, C6orf118, DNALI1, C7orf57, AC079355.1, STOML3, CCDC39, CFAP221, CNGA4, OR2M4, RP11-409C19.2, SPATS1,
CCDC180, CCDC170, TMEM202, CEP126, ADGRA1, CHST9, CFAP107, SPEF1, ALOX15, FAM8A4P, ABCD1P5, DNAH7, CFAP77, DNAH2, NEK10, SALL4P2, TMCO5A, CCDC74B, MAP6, LRRC74B, CHST6, MAPKAPK5P1, DRC7, CD164L2, APOBEC4,
LRTOMT, CCDC81, STK33, DNAH3, ODAD3, HOATZ, ECRG4, C22orf15, CAPSL, RP11-377H23.1, SCGB1A1, ARHGAP42P3, OR2T1, SPPL2C, BCO2, LRRIQ1, PLEKHG7, FAM47C, RP11-769N21.2, LRRC27, RP11-70K10.2, LRRC18, XXYAC-YM21GA2.1, RP11-366N18.2, KIAA2012,
GSTA1, GOLGA8CP, CCDC33, RP5-1025A1.2, RP1-272E8.2, RP11-59E19.3, KIF19, ZAN, WDR38, ANHX, NPVF, GOLGA2P5, C1orf87, BSNDP4, OR2T4, DNAI7, RP5-901A4.4, DNAJA4, RP11-331H2.4, OR9G1, RP11-335L23.2, MTCYBP15, TCP10L3, ODAD4, CAPS2,
WDR93, CLDN17, RIIAD1, DNAI4, SLC44A4, HM190170.1, DYDC2, OR5L2, DYNLRB2, OR10AG1, IGHEP1, RP11-314A15.2, TACC1P1, CSHL1, OR4C9P, ICE2P2, SEC14L3, RP4-735N21.1, CTD-2564P9.3, AC063976.1, MYCLP2, OR4A18P, MMP26, RP11-659P15.2, VN1R70P,
RP11-983G14.2, AC006022.4, MORN5, CFAP119, ANKRD66, AGBL2, GS1-388B5.8, RAB36, RP11-603B13.1, NME5, TRPC7, CH507-236L23.4, FAM90A6P, RP11-296C13.1, AC007115.3, AC092646.1, AC007967.2, OR6B2, PRSS58, AC079776.6, EXTL2P1, SLITRK2, EEF1DP8, OR10A2, AC012075.1,
RP3-492P14.2, CTC-235G5.2, WFDC6, OR4A46P, TMEM67, RP11-107P7.2, RP11-589F4.2, OR4A50P, OR51A6P, RP5-1068H6.1, RP11-1360M22.2, NEK11, SPATA31D2P, RP11-60C6.3, NHLRC4, OR4C14P, EFCAB6, OR52E6, SAPCD2P4, RP11-123G9.1, RP4-614C10.3, AP006288.1, BRIX1P1, OR11H6, FAM166AP1
